Organism: Drosophila melanogaster
Source: Gene Ontology annotations
Aspect: cellular component
Evidence codes: IBA biological aspect of ancestor

Genes annotated directly (2):
- Duox: part of, IBA
- Nox: part of, IBA

GO term: NADPH oxidase complex
A enzyme complex of which the core is a heterodimer composed of a light (alpha) and heavy (beta) chain, and requires the cytosolic regulatory subunits at least NCF1/p47-phox, NCF2/p67-phox, NCF4/p40-phox and the small GTPase RAC1 or RAC2 for activity. Functions in superoxide generation by the NADPH-dependent reduction of O2.
Identifier: GO:0043020
Parent terms: is a plasma membrane protein complex; is a oxidoreductase complex
